Gene list: Hereditary myopathy with lactic acidosis due to ISCU deficiency ORPHA:43115
Species: Homo sapiens
Database: Enrichr library Orphanet Augmented 2021
Set type: genes associated with a disease
Resource: http://www.orphadata.org/

Genes (101):
ABTB1 ANAPC16 ANXA7 ARL6IP5 ARLN ASB8 ATP5F1E ATP6V0E1 ATP6V1E1 B2M BLOC1S1 C9orf78 CBX7 CCDC107 CCDC28A CCDC69 CCNDBP1 CHMP2A CHMP4A CIRSR COX14 COX4I1 CRBN DAZAP2 DUSP22
EAPP EIF1B EMC3 ETFRF1 FBXO7 FYRD1 GABARAP GABARAPL2 GIMAP7 GSTK1 GTF3A HCST IGBP1 INPP5K ISCA1 ISCU ITM2B JTB KLHDC2 LMBRD1 LSP1 LYRM9 MAP1LC3B MARCHF2 MAT2B
MOB2 MPC1 MPPE1 MTIF3 MYL12A N4BP2L1 NMRK1 ORMDL1 OSER1 OST4 OSTF1 PAIP2 PBXIP1 PCGF5 PFDN5 PIK3IP1 PLAAT4 PNRC1 POLR3GL PPCS PPM1M PSMB10 PSME1 RGCC RMC1
RNASEK RPL36AL SAP18 SARAF SELENOK SLU7 SMDT1 SNX3 SRSF8 SURF1 SYF2 TMEM219 TMEM50A TMEM9B TPRG1L UBE2B UBE2F VAMP4 VAMP5 VMA22 VTI1B WASHC3 WDR45 YPEL3 YPEL5
ZFAND2B
